# microtubule plus-end binding (GO:0051010)

Organism: Drosophila melanogaster
Source: FlyEnrichr library GO Molecular Function 2018
Set type: genes annotated to a Gene Ontology molecular function

Genes (11):
CG2955, Mst27D, CLIP-190, CG15306, Kank, Lis-1, CG18190, CG32371, msps, nod, Eb1
